Set: beta-1,3-galactosyltransferase activity
Species: Homo sapiens
Database: Harmonizome dataset GO Molecular Function Annotations 2023
Description: Catalysis of the transfer of a galactose residue from a donor molecule to an oligosaccharide, forming a beta-1,3-linkage. (Gene Ontology, GO_0048531)
Link: http://amigo.geneontology.org/amigo/term/GO:0048531
Set type: molecular function
Association: gene-molecular function associations from curated gene annotations
Measurement: association by literature curation

Genes (15):
- C1GALT1C1L (C1GALT1 specific chaperone 1 like)
- C1GALT1C1 (C1GALT1 specific chaperone 1)
- B3GNT4 (UDP-GlcNAc:betaGal beta-1,3-N-acetylglucosaminyltransferase 4)
- B3GALT1 (beta-1,3-galactosyltransferase 1)
- B3GNT5 (UDP-GlcNAc:betaGal beta-1,3-N-acetylglucosaminyltransferase 5)
- C1GALT1 (core 1 synthase, glycoprotein-N-acetylgalactosamine 3-beta-galactosyltransferase 1)
- QTGAL (queuosine-tRNA galactosyltransferase)
- B3GNT2 (UDP-GlcNAc:betaGal beta-1,3-N-acetylglucosaminyltransferase 2)
- B3GALT5 (beta-1,3-galactosyltransferase 5)
- B3GALT2 (beta-1,3-galactosyltransferase 2)
- B3GALNT1 (beta-1,3-N-acetylgalactosaminyltransferase 1 (Globoside blood group))
- B3GALT4 (beta-1,3-galactosyltransferase 4)
- B3GNT7 (UDP-GlcNAc:betaGal beta-1,3-N-acetylglucosaminyltransferase 7)
- B3GNT3 (UDP-GlcNAc:betaGal beta-1,3-N-acetylglucosaminyltransferase 3)
- B3GNT1
